positive regulation of phosphatidic acid biosynthetic process
Bos taurus, Gene Ontology annotations

Any process that activates or increases the frequency, rate or extent of phosphatidic acid biosynthetic process.

Identifier: GO:1905695
Synonyms: positive regulation of phosphatidic acid anabolism; positive regulation of phosphatidic acid biosynthesis; positive regulation of phosphatidic acid formation; positive regulation of phosphatidic acid synthesis; up regulation of phosphatidic acid anabolism; up regulation of phosphatidic acid biosynthesis
Parent terms: is a positive regulation of phospholipid biosynthetic process; is a regulation of phosphatidic acid biosynthetic process
Regulates: positively regulates phosphatidic acid biosynthetic process
Aspect: biological process
Evidence codes: IEA electronic annotation

Genes annotated directly (1):
- NR1H4 (nuclear receptor subfamily 1 group H member 4): involved in, IEA
